spinocerebellar ataxia, autosomal recessive 22
Homo sapiens, GenCC gene-disease validity submissions

Identifier: MONDO:0014845

Genes (1):
- VWA3B (von Willebrand factor A domain containing 3B): limited (autosomal recessive, Ambry Genetics); limited (autosomal recessive, Labcorp Genetics (formerly Invitae)) PMID:23352160 PMID:26157035; limited (autosomal recessive, PanelApp Australia) PMID:26157035; limited (autosomal recessive, PMGRC)
